# Deformity Of Spine

Organism: Homo sapiens
Source: Harmonizome dataset DisGeNET Gene-Disease Associations
Set type: disease
Association: gene-disease associations curated from genetic association studies
Measurement: genetic association by data aggregation from genome-wide association and other genetic association studies

Genes (52):
- ACCS (1-aminocyclopropane-1-carboxylate synthase homolog (inactive))
- ACSS2 (acyl-CoA synthetase short chain family member 2)
- AGRN (agrin)
- AR (androgen receptor)
- ARSD (arylsulfatase D)
- B3GALT6 (beta-1,3-galactosyltransferase 6)
- BMP2 (bone morphogenetic protein 2)
- BNC2 (basonuclin zinc finger protein 2)
- CCL26 (C-C motif chemokine ligand 26)
- CHAT (choline O-acetyltransferase)
- CHI3L1 (chitinase 3 like 1)
- COL13A1 (collagen type XIII alpha 1 chain)
- COL5A2 (collagen type V alpha 2 chain)
- FKRP (fukutin related protein)
- GABPA (GA binding protein transcription factor subunit alpha)
- GCH1 (GTP cyclohydrolase 1)
- GDAP1 (ganglioside induced differentiation associated protein 1)
- GJB1 (gap junction protein beta 1)
- GMPPB (GDP-mannose pyrophosphorylase B)
- GNE (glucosamine (UDP-N-acetyl)-2-epimerase/N-acetylmannosamine kinase)
- GPER1 (G protein-coupled estrogen receptor 1)
- HLA-B (major histocompatibility complex, class I, B)
- IDH2 (isocitrate dehydrogenase (NADP(+)) 2)
- IQGAP1 (IQ motif containing GTPase activating protein 1)
- KAT6B (lysine acetyltransferase 6B)
- LARGE1 (LARGE xylosyl- and glucuronyltransferase 1)
- LRP2 (LDL receptor related protein 2)
- MCF2L (MCF.2 cell line derived transforming sequence like)
- MGME1 (mitochondrial genome maintenance exonuclease 1)
- MPZ (myelin protein zero)
- MYO9A (myosin IXA)
- NFE2L2 (NFE2 like bZIP transcription factor 2)
- PIEZO2 (piezo type mechanosensitive ion channel component 2)
- PLA2G15 (phospholipase A2 group XV)
- PMP22 (peripheral myelin protein 22)
- POC5 (POC5 centriolar protein)
- POMT1 (protein O-mannosyltransferase 1)
- POMT2 (protein O-mannosyltransferase 2)
- PXMP2 (peroxisomal membrane protein 2)
- SLC18A3 (solute carrier family 18 member A3)
- SLC25A1 (solute carrier family 25 member 1)
- SLC5A7 (solute carrier family 5 member 7)
- SMS (spermine synthase)
- SNAP25 (synaptosome associated protein 25)
- SYT2 (synaptotagmin 2)
- TBX6 (T-box transcription factor 6)
- TGFB1 (transforming growth factor beta 1)
- TNF (tumor necrosis factor)
- TNFSF14 (TNF superfamily member 14)
- TP63 (tumor protein p63)
- TSC1 (TSC complex subunit 1)
- VAMP1 (vesicle associated membrane protein 1)

Link: https://www.disgenet.org/browser/0/1/0/C0575157
